Relations of Homo sapiens ATP1B2 in MSigDB transcription factor motif sets, through Pathway Commons

ATP1B2 has its expression controlled by EGR1; EGR4; ELK1; FOXO4; HSF1; LEF1; MAZ; MEF2A; PAX4; POU2F1; REPIN1; RORA; SP1.